# regulation of epidermis development

Organism: Sus scrofa
Source: Gene Ontology annotations
Aspect: biological process
Evidence codes: IEA electronic annotation

Any process that modulates the frequency, rate or extent of epidermis development.

Genes annotated directly (1):
- SGPP1 (sphingosine-1-phosphate phosphatase 1): involved in, IEA

Further genes annotated to more specific terms (32):
MED1, MAFF, SFRP4, DSP, PRKCH, OVOL3, SULT2B1, TRIM16, KRT2, SHOC2, DSG1, FOXC1, ZDHHC18, NCOA3, KRT84, MAFG, ABCA12, GDF3, METTL1, TMEM79, EXTL3, ZBED2, VDR, NUMA1, ALOX15B,
ETV4, PKP1, DLL1, KDF1, ERRFI1, OVOL2, MACROH2A2

Identifier: GO:0045682
Synonyms: regulation of epidermal development
Parent terms: is a regulation of developmental process
Regulates: regulates epidermis development
Child terms with annotated genes: regulation of epidermal cell differentiation (31); negative regulation of epidermis development (4); positive regulation of epidermis development (21)
